Organism: Gallus gallus
Source: Gene Ontology annotations
Aspect: cellular component
Evidence codes: IBA biological aspect of ancestor; IEA electronic annotation

Genes annotated directly (1):
- CTNNA3 (catenin alpha 3): is active in, IBA | located in, IEA

Genes annotated directly: located in, IEA (5):
- A0A8V0YZ16
- CDH2 (cadherin 2)
- CTNNB1 (catenin beta 1)
- NRAP (nebulin-related anchoring protein)
- SPTAN1 (spectrin alpha, non-erythrocytic 1)

GO term: fascia adherens
A cell-cell junction that contains the transmembrane protein N-cadherin, which interacts with identical molecules from neighbouring cells to form a tight mechanical intercellular link; forms a large portion of the intercalated disc, the structure at which myofibrils terminate in cardiomyocytes.
Identifier: GO:0005916
Parent terms: is a cell-cell junction; part of intercalated disc
